Set: Beta1 integrin cell surface interactions
Species: Homo sapiens
Database: Harmonizome dataset PID Pathways
Link: http://public.ndexbio.org/#/network/2fd0bc63-618d-11e5-8ac5-06603eb7f303
Set type: pathway
Association: protein-pathway associations from curated pathways
Measurement: association by literature curation

Genes (65):
CD14 CD81 COL11A1 COL11A2 COL18A1 COL1A1 COL1A2 COL2A1 COL3A1 COL4A1 COL4A3 COL4A4 COL4A5 COL4A6 COL5A1 COL5A2 COL6A1 COL6A2 COL6A3 COL7A1 CSPG4 F13A1 FBN1 FGA FGB
FGG FN1 IGSF8 ITGA1 ITGA10 ITGA11 ITGA2 ITGA3 ITGA4 ITGA5 ITGA6 ITGA7 ITGA8 ITGA9 ITGAV ITGB1 JAM2 LAMA1 LAMA2 LAMA3 LAMA4 LAMA5 LAMB1 LAMB2 LAMB3
LAMC1 LAMC2 MDK NID1 NPNT PLAU PLAUR SPP1 TGFBI TGM2 THBS1 THBS2 TNC VCAM1 VTN
